GO term: positive regulation of CD4-positive, alpha-beta T cell proliferation
Species: Homo sapiens
Database: Gene Ontology annotations
Description: Any process that activates or increases the frequency, rate or extent of CD4-positive, alpha-beta T cell proliferation.
Identifier: GO:2000563
Parent terms: is a positive regulation of alpha-beta T cell proliferation; is a positive regulation of CD4-positive, alpha-beta T cell activation; is a regulation of CD4-positive, alpha-beta T cell proliferation
Regulates: positively regulates CD4-positive, alpha-beta T cell proliferation
Aspect: biological process
Evidence codes: IDA direct assay; ISS sequence or structural similarity

Genes annotated directly (5):
- TGFBR2 (transforming growth factor beta receptor 2): involved in, IDA PMID:17164348
- XCL1 (X-C motif chemokine ligand 1): involved in, ISS
- CD55 (CD55 molecule (Cromer blood group)): involved in, IDA PMID:16818763
- CD81 (CD81 molecule): involved in, IDA PMID:22307619
- LGALS9 (galectin 9): involved in, IDA (causally upstream of positive regulation of type II interferon production; causally upstream of positive regulation of tumor necrosis factor production; causally upstream of positive regulation of interleukin-2 production) PMID:16116184
